Organism: Homo sapiens
Source: Harmonizome dataset TargetScan Predicted Nonconserved microRNA Targets
Set type: microRNA
Association: target gene-microRNA associations predicted using nonconserved miRNA seed sequences
Measurement: association by computational motif search

Genes (494):
EMC3, BMP8B, ADRA1A, STARD3NL, PIF1, CDRT4, CNTNAP2, PRR23A, KLHL5, DHODH, HOPX, EXOSC1, CTSS, LOC389831, IDE, FAM161B, ANKK1, MOB3C, B3GALNT2, LRRC19, RBMX, RIOK2, ILDR2, NFX1, ZNF394,
DOP1B, ERVV-2, P2RX7, WDR93, C15orf62, SH3BP5, TVP23C-CDRT4, PREX2, POLD4, HDAC6, ZG16, PTGES2, DMBX1, PDE4C, RFC5, DNAJC22, PRSS53, KCNF1, WDR31, STAR, TMEM156, ADCY7, NDUFA11, MARVELD3, MCCD1,
PFKFB4, AZIN2, RGS14, OLFML2B, AS3MT, TCEANC2, TTLL11, BRI3, CACNA1F, RUBCNL, IFNAR1, NT5DC3, ARHGAP35, FAM170B, C19orf25, SNAPIN, YBEY, RPN1, IRAK1, TRIM68, ZNF205, ATP8B4, FAXDC2, RASSF6, ERVV-1,
RASSF1, ZNF14, NFE2L1, CYB5R5, LINC02908, CDK9, PSMD3, DHDDS, LRRC75A, ASB11, PLEKHA5, HDAC11, LAMTOR4, ZNF670, ZNF773, FAM180A, RASL12, SORD, NR2C1, ENTREP3, ARHGEF10, KCNIP2, IL2RB, ATF6, DGKE,
NPL, RSPO2, EGLN2, RBSN, FUT1, GPATCH8, TANGO6, SPTLC1, TBX19, EEFSEC, GJB5, AIFM3, ARID5B, HOGA1, POLR3H, EBP, PCSK2, FBXO48, COL9A2, SPATA6, UPK1A, CFAP97D1, FXYD6, TRAPPC2L, ZSCAN21,
SIM2, BDH1, C6orf89, PRKN, SYT9, ARFRP1, ADAMTS16, CLASP2, SERAC1, TMED9, AARD, IGDCC4, PLLP, RAB28, NCAPD3, STRN3, PPM1F, GRIN2C, NUP98, NMT1, ACSF2, RNASE13, PLSCR4, TMEM267, KLF5,
MRPS18A, ATP10A, NUDC, FGL2, MAP6, ADAT1, C3orf52, PLEKHM3, MED29, ADAP1, DLG1, GPR132, AP5S1, SIK3, CARD11, EVPLL, SLC25A34, PLA2G2D, PSIP1, C6orf120, EXOC8, IFRD2, MAP1LC3A, NUMBL, OGFOD2,
F7, MCOLN2, XPNPEP3, AMBP, HRH1, ABHD12, TCTA, CHMP4C, TBCD, NUP43, VPS53, RND2, COL11A2, CCDC170, CCDC3, FADS2, OTUD6A, SETD4, HDAC8, RUNDC1, DENND3, DOK3, ANKRD36B, PLXNA2, TCF15,
IAPP, GOLGA1, CALHM3, WDPCP, SMYD4, CNIH3, DPP9, APOLD1, F2RL1, CXCR5, GFRA2, TESK2, CEP164, TJP2, CACTIN, NFYB, GDF5, DOLPP1, CXCR1, IHO1, TREML2, FTCD, MARCHF4, MPPED1, PNPT1,
TMEM45B, ZFYVE27, LINC01565, MED18, ANKLE2, MASP1, OPN1MW, ADAMTSL1, B3GNT9, EDARADD, CDV3, PLPPR1, GORASP1, RGS12, SH3GL1, PCSK6, MRM1, URM1, TMEM87A, SEPTIN5, IFITM10, HCAR1, IQCJ, FRY, HSH2D,
FOXRED1, TMEM41A, RAB3D, C1orf115, SDCBP2, RPUSD4, TRMT5, BET1, BEX4, STPG1, MYH14, NCOA5, PREX1, ST20-MTHFS, PTPRF, MTHFS, ANKRD65, MEP1A, IL33R, CDK5RAP2, SF3A1, NGEF, PLCB2, COL4A6, ZNF470,
D2HGDH, LMNA, PWWP2A, SSH3, RBM24, CCDC85C, S1PR2, FRYL, LHPP, FERMT3, LGALS9, LRRC57, SLC16A3, TMTC2, NAA60, SERPINB5, LARS2, PLEKHG2, KCNA6, MKI67, MBNL3, RGS3, TCL1B, COL26A1, RD3,
SAXO6, TSHZ3, INF2, MAPK11, CHRNB2, RIC8B, SIN3B, STARD3, HOXD13, EPHA10, CLEC2D, CLN8, SEC61A1, RNF222, DUSP13B, SEC24C, PLEKHM2, TTLL10, NOM1, CACNA1G, QRSL1, SCNN1D, AP4E1, CSPG4, MMP19,
MAVS, RAPGEF1, MPPED2, CNKSR2, PISD, F2R, POP1, PRXL2A, HSPA13, CBX6, NFKBIB, CORO2A, LRRC46, DPYSL3, KCNK3, ADAMTSL5, FBLIM1, TBC1D10A, URB1, SETBP1, SSH1, MED26, TIGD5, COG4, PYGO2,
DGKB, HECA, ZNF778, ACAD10, TMEM184A, RMI2, CD276, PLPPR2, CLU, ESPNL, SLC60A2, INKA2, DGAT1, LAT2, LAD1, GABRD, PLEKHM1, TP53INP1, CACNB1, TMEM108, TMEM132E, LGALS8, RAB3IL1, PHC3, INPP5K,
LMOD3, VENTX, MKNK2, AHI1, ALDH5A1, ADGRF3, KIAA1755, ITM2C, VAV1, ALDH3A2, CAMK2A, EVI5L, KREMEN1, ZNF276, GALNT16, PGM5, NPLOC4, LRRC8A, PDRG1, ZNF652, UBTD2, RPRD1B, GPRC5B, AP5Z1, PODXL,
LAMTOR3, BNIP3L, TFCP2, MAML3, GNPDA1, MPP7, GMPR2, SDK2, NEURL1, MAB21L3, ARHGAP39, WNT4, SRSF7, ATCAY, SLC26A11, NDE1, LUM, LEMD2, LRRC27, CERS1, ZKSCAN5, METTL8, NADK2, SYN3, NCAM1,
SYAP1, HNF1A, ZBTB8B, DNAJC18, FNBP1, PLET1, OTUD5, TEX22, LPIN2, PANK2, PAFAH2, ARVCF, GATA5, CYCS, CBX2, HEATR5A, HCFC1, C1QBP, PI4K2A, RER1, IP6K3, UNG, SLC4A1, PITPNM3, ADCY6,
EPHA8, ZFYVE28, SLC43A2, BRINP2, B3GALT1, TREM1, ADAM12, HIVEP2, LINC02693, AKT1, TMEM80, KLK2, SFMBT2, MAP3K3, CBFA2T2, SLC16A1, CXCR6, PGAP3, CCNI2, OPRL1, UPB1, ATP8A1, OGDHL, DYNLT5, DUSP7,
NEURL4, PCSK5, PRXL2B, THY1, KLK10, UNC5B, KRTAP13-1, ZNF829, FOXE3, MRRF, DEPDC1, TOR3A, RAB37, ASB9, APBA2, GRK2, CFAP410, CES3, RMDN1

Gene list: hsa-miR-4763-5p
Link: http://www.targetscan.org/cgi-bin/targetscan/vert_70/targetscan.cgi?mirg=hsa-miR-4763-5p
